Organism: Rattus norvegicus
Source: Alliance of Genome Resources disease annotations
Evidence codes: IEA electronic annotation

Associated genes (1):
- Mpi (mannose phosphate isomerase): implicated via orthology, IEA based on MPI (Hsa)

Disease: congenital disorder of glycosylation Ib
A congenital disorder of glycosylation I that is characterized by protein-losing enteropathy, cyclic vomiting, profound hypoglycemia, failure to thrive, liver fibrosis, protein-losing enteropathy with hypoalbuminaemia, life-threatening intestinal bleeding of diffuse origin, protein C and S deficiency, low anti-thrombine III levels and has material basis in compound heterozygous mutation in the gene encoding mannosephosphate isomerase on chromosome 15q24.
Identifier: DOID:0080554
Synonyms: carbohydrate-deficient glycoprotein syndrome type 1B; CDG1B; CDG, GASTROINTESTINAL TYPE; CDG Ib; CDGIb; congenital disorder of glycosylation 1b
Parent terms: is a congenital disorder of glycosylation type I; is a autosomal recessive disease
